GO term: protein insertion into ER membrane
Species: Arabidopsis thaliana
Database: Gene Ontology annotations
Description: The process that results in incorporation of a protein into an endoplasmic reticulum (ER) membrane. It depends on specific topogenic sequences of amino acids that ensure that a protein acquires the proper orientation during its insertion into the ER membrane.
Identifier: GO:0045048
Synonyms: integral ER membrane protein localization; integral ER membrane protein positioning; localization of protein in ER membrane; positioning of protein in ER membrane; protein insertion into endoplasmic reticulum membrane; protein-endoplasmic reticulum insertion
Parent terms: is a protein insertion into membrane; part of endoplasmic reticulum organization; part of protein localization to organelle
Child terms with annotated genes: protein insertion into ER membrane by stop-transfer membrane-anchor sequence (2); tail-anchored membrane protein insertion into ER membrane (10); multi-pass transmembrane protein insertion into ER membrane (2)
Aspect: biological process
Evidence codes: IBA biological aspect of ancestor; IEA electronic annotation

Genes annotated directly (3):
- AT1G01910 (P-loop containing nucleoside triphosphate hydrolases superfamily protein): involved in, IEA
- AT5G07960 (asterix-like protein): involved in, IEA; IBA
- AT5G63220 (golgi-to-ER traffic-like protein): involved in, IEA; IBA

Further genes annotated to more specific terms (11):
- AT4G12590 (ER membrane protein complex subunit-like protein (Protein of unknown function DUF106, transmembrane))
- emb2731 (Uncharacterized protein family (UPF0172))
- AT5G28220 (Protein prenylyltransferase superfamily protein)
- AT3G10350 (P-loop containing nucleoside triphosphate hydrolases superfamily protein)
- AT4G24330 (hypothetical protein (DUF1682))
- AT3G04830 (Protein prenylyltransferase superfamily protein)
- AT4G16444 (tail-anchored protein insertion receptor WRB-like protein)
- AT5G60730 (Anion-transporting ATPase)
- AT5G49945 (hypothetical protein (DUF1682))
- AT5G11560 (catalytics)
- AT5G03345 (membrane magnesium transporter-like protein)
